PDHX (Homo sapiens): relations recorded in curated interaction databases

PDHX interacts with AAK1 (IntAct/BioGRID) [PMID 32707033]; ABCC1 (BioGRID) [PMID 22939629]; ACAD9 (BioGRID) [PMID 32877691]; ACTN1 (BioGRID) [PMID 21988832]; ADSL (BioGRID) [PMID 35831314]; AGTRAP (IntAct/BioGRID) [PMID 21516116, 25416956, 31515488]; ALDH16A1 (BioGRID) [PMID 31536960]; ATG16L1 (BioGRID) [PMID 30196744]; BRD2 (BioGRID) [PMID 31753913]; CCNF (BioGRID) [PMID 36114006]; CDK5RAP2 (IntAct) [PMID 35709258]; CDKN1A (BioGRID) [PMID 23443559]; CEP135 (IntAct) [PMID 35709258]; CFTR (IntAct) [PMID 36012204]; CIDEB (IntAct/BioGRID) [PMID 32296183]; CLEC4E (BioGRID) [PMID 34709727]; CLPP (BioGRID) [PMID 32628020]; CORO1C (BioGRID) [PMID 31536960]; CS (BioGRID) [PMID 26344197]; DHX9 (BioGRID) [PMID 31536960]; DLAT (BioGRID) [PMID 14638692, 21988832, 22939629, 31536960, 35831314]; DLD (IntAct/DIP/BioGRID/HPRD) [PMID 7864652, 14638692, 16263718, 16442803, 26186194, 28514442 and 3 more]; DYNC1I2 (BioGRID) [PMID 28718761]; EIF3C (BioGRID) [PMID 22939629]; EP300 (BioGRID/HPRD) [PMID 11756538].
PDHX interacts with EPRS1 (BioGRID) [PMID 31536960]; EWSR1 (IntAct/BioGRID/HPRD) [PMID 16189514]; FOXD4 (IntAct/BioGRID) [PMID 28514442, 33961781]; GATD3 (BioGRID) [PMID 32877691]; GFM1 (BioGRID) [PMID 32877691]; GNLY (HPRD) [PMID 14638692]; HDAC6 (IntAct/BioGRID) [PMID 26496610]; HECTD1 (BioGRID) [PMID 29511261]; HINT2 (BioGRID) [PMID 32877691]; HSCB (IntAct/BioGRID) [PMID 24606901, 28380382, 33957083]; HSD17B10 (BioGRID) [PMID 22496890]; HSD17B4 (BioGRID) [PMID 31536960]; IFITM1 (BioGRID) [PMID 34709727]; IFITM3 (BioGRID) [PMID 34709727]; ILF3 (BioGRID) [PMID 31536960]; JUN (IntAct) [PMID 25609649]; KARS1 (BioGRID) [PMID 31536960]; LARS1 (BioGRID) [PMID 31536960]; LGALS3 (BioGRID) [PMID 24755837]; LGR4 (BioGRID) [PMID 24639526]; LRPPRC (BioGRID) [PMID 31536960]; MCUB (BioGRID) [PMID 32877691]; MDH2 (BioGRID) [PMID 32877691]; METTL17 (BioGRID) [PMID 32877691]; MICALL2 (BioGRID) [PMID 36307841].
PDHX interacts with MIF (BioGRID) [PMID 33961781]; MRPL11 (BioGRID) [PMID 32877691]; MRPS26 (BioGRID) [PMID 32877691]; MRRF (BioGRID) [PMID 32877691]; MTARC1 (BioGRID) [PMID 22939629]; MTG2 (BioGRID) [PMID 32877691]; MTIF2 (IntAct/BioGRID) [PMID 28514442, 33961781]; MTNAP1 (BioGRID) [PMID 32877691]; MTRES1 (BioGRID) [PMID 32877691]; MTRF1 (BioGRID) [PMID 32877691]; MTRF1L (BioGRID) [PMID 32877691]; NCAPD3 (IntAct) [PMID 29028794]; NEUROD1 (BioGRID) [PMID 11756538]; NF2 (BioGRID) [PMID 26549023]; NR3C1 (BioGRID) [PMID 35124280]; NXF1 (BioGRID) [PMID 22658674]; OGDH (BioGRID) [PMID 22939629]; OGT (BioGRID) [PMID 32994395]; PARS2 (BioGRID) [PMID 31536960]; PCNA (IntAct) [PMID 26030842]; PDHA1 (BioGRID/HPRD) [PMID 14638692, 22939629, 34079125, 35831314]; PDHB (IntAct/BioGRID/HPRD) [PMID 7864652, 22939629, 26186194, 28514442, 33961781, 35831314]; PDK1 (IntAct/BioGRID/HPRD) [PMID 7864652, 26186194, 28514442, 29568061]; PDK2 (BioGRID/HPRD) [PMID 12816949]; PDK3 (IntAct/BioGRID) [PMID 28514442, 33961781].
PDHX interacts with PLEKHA4 (BioGRID) [PMID 31091453]; PMPCA (BioGRID) [PMID 32877691]; PMPCB (BioGRID) [PMID 32877691]; POC5 (IntAct) [PMID 35709258]; PREPL (IntAct/BioGRID) [PMID 28514442, 33961781]; PRMT1 (BioGRID) [PMID 34728620]; RAC1 (BioGRID) [PMID 31871319]; RAC2 (BioGRID) [PMID 31871319]; RARS1 (BioGRID) [PMID 31536960]; RHOA (BioGRID) [PMID 31871319]; RHOB (BioGRID) [PMID 31871319]; RHOD (BioGRID) [PMID 31871319]; RHOH (BioGRID) [PMID 31871319]; RHOU (BioGRID) [PMID 31871319]; RND1 (BioGRID) [PMID 31871319]; RND3 (BioGRID) [PMID 31871319]; S100A9 (IntAct) [PMID 28152021]; SIRT4 (IntAct) [PMID 25525879]; SLC25A3 (BioGRID) [PMID 22939629]; STAT5A (IntAct/BioGRID) [PMID 26496610, 33961781]; STAT5B (IntAct/BioGRID) [PMID 26496610]; STK38L (IntAct) [PMID 30108113]; TACO1 (BioGRID) [PMID 32877691]; TAF1 (BIND) [PMID 12808131]; TBRG4 (BioGRID) [PMID 32877691].
PDHX interacts with TMPRSS11B (BioGRID) [PMID 34709727]; TMPRSS2 (BioGRID) [PMID 34709727]; TMPRSS4 (BioGRID) [PMID 34709727]; TRIM67 (BioGRID) [PMID 36215168]; TRUB2 (BioGRID) [PMID 32877691]; TSFM (BioGRID) [PMID 32877691]; TUFM (BioGRID) [PMID 32877691]; USP15 (BioGRID) [PMID 33378683]; XRCC6 (BioGRID) [PMID 31536960]; ZRANB1 (BioGRID) [PMID 35944360].
PDHX is affected by (R)-lipoate (IntAct) [PMID 14681455, 16436377, 19081061, 19240034, 24534072, 29608861]; FAD (IntAct) [PMID 14681455, 16436377, 19081061, 19240034, 24534072, 29608861]; thiamine(1+) diphosphate(3-) (IntAct) [PMID 14681455, 16436377, 19081061, 19240034, 24534072, 29608861].
PDHX is in a complex with DLAT (IntAct) [PMID 14681455, 16436377, 19081061, 19240034, 24534072, 29608861]; DLD (IntAct) [PMID 14681455, 16436377, 19081061, 19240034, 24534072, 29608861]; PDHA1 (IntAct) [PMID 14681455, 19081061, 19240034, 24534072, 29608861]; PDHA2 (IntAct) [PMID 14681455, 16436377, 19081061, 19240034, 24534072, 29608861]; PDHB (IntAct) [PMID 14681455, 16436377, 19081061, 19240034, 24534072, 29608861].